shoe
Homo sapiens, Harmonizome dataset GeneRIF Biological Term Annotations

Set type: biological term
Association: gene-biological term associations from literature-supported statements describing functions of genes
Measurement: association by literature curation

Genes (12):
- ALB (albumin)
- KLK3 (kallikrein related peptidase 3)
- H19 (H19 imprinted maternally expressed transcript)
- IGF1 (insulin like growth factor 1)
- HLA-C (major histocompatibility complex, class I, C)
- MYH2 (myosin heavy chain 2)
- AR (androgen receptor)
- KLK5 (kallikrein related peptidase 5)
- KIR2DL3 (killer cell immunoglobulin like receptor, two Ig domains and long cytoplasmic tail 3)
- HMGA2 (high mobility group AT-hook 2)
- NOS2 (nitric oxide synthase 2)
- STAB1 (stabilin 1)
